Disease: Budd-Chiari syndrome
Species: Xenopus tropicalis
Database: Alliance of Genome Resources disease annotations
Description: A hepatic vascular disease that is characterized by a spectrum of disease states, including anatomic abnormalities and hypercoagulable disorders, resulting in hepatic venous outflow occlusion.
Identifier: DOID:11512
Synonyms: BDCHS; Chiari's syndrome; Chiaris syndrome; Chiari syndrome; hepatic vein thrombosis; hepatic venous outflow obstruction
Parent terms: is a syndrome; is a hepatic vascular disease; is a Venous Thrombosis
Evidence codes: IEA electronic annotation

Associated genes (5):
- apoa1 (apolipoprotein A-I): marker via orthology, IEA based on APOA1 (Hsa)
- f5 (coagulation factor V (proaccelerin, labile factor)): implicated via orthology, IEA based on F5 (Hsa)
- jak2 (Janus kinase 2 (a protein tyrosine kinase)): implicated via orthology, IEA based on JAK2 (Hsa)
- mthfr (methylenetetrahydrofolate reductase (NAD(P)H)): implicated via orthology, IEA based on MTHFR (Hsa)
- XB5857568 (provisional ortholog of apolipoprotein A1): marker via orthology, IEA based on APOA1 (Hsa)
